Disease: autosomal dominant intellectual developmental disorder 56
Species: Homo sapiens
Database: Rat Genome Database disease ontology annotations
Description: An autosomal dominant intellectual developmental disorder that is characterized by global developmental delay, intellectual disability and in most cases hypotonia, delayed walking, poor fine motor skills, and poor or absent speech that has material basis in heterozygous mutation in the CLTC gene on chromosome 17q23.
Identifier: DOID:0080226
Synonyms: autosomal dominant mental retardation 56; CLTC-RELATED CONDITION; INTELLECTUAL DISABILITY, AUTOSOMAL DOMINANT 56; MRD56
Parent terms: is a autosomal dominant intellectual developmental disorder
Evidence codes: IAGP association of genotype and phenotype

Genes annotated directly (1):
- CLTC (clathrin heavy chain): IAGP from ClinVar; IAGP from OMIM; IAGP from ClinVar PMID:25741868; 1 more
